Organism: Homo sapiens
Source: Enrichr library GeDiPNet 2023
Set type: genes associated with a disease
Resource: http://gedipnet.bicnirrh.res.in/

Genes (16):
- B9D1 (B9 domain containing 1)
- B9D2 (B9 domain containing 2)
- CEP290 (centrosomal protein 290)
- CSPP1 (centrosome and spindle pole associated protein 1)
- HYLS1 (HYLS1 centriolar and ciliogenesis associated)
- KIF14 (kinesin family member 14)
- LPO (lactoperoxidase)
- MKS1 (MKS transition zone complex subunit 1)
- RPGRIP1 (RPGR interacting protein 1)
- RPGRIP1L (RPGRIP1 like)
- TCTN2 (tectonic family member 2)
- TMEM107 (transmembrane protein 107)
- TMEM216 (transmembrane protein 216)
- TMEM231 (transmembrane protein 231)
- TXNDC15 (thioredoxin domain containing 15)
- WDPCP (WD repeat containing planar cell polarity effector)

Gene list: Meckel Syndrome
